Organism: Canis lupus familiaris
Source: Gene Ontology annotations
Aspect: biological process
Evidence codes: IBA biological aspect of ancestor; IEA electronic annotation

Genes annotated directly (1):
- SLC13A5 (solute carrier family 13 member 5): involved in, IBA; IEA

Further genes annotated to more specific terms (3):
SLC25A10, SLC13A3, SLC13A2

GO term: succinate transport
The directed movement of succinate, the dianion of ethane dicarboxylic acid, into, out of or within a cell, or between cells, by means of some agent such as a transporter or pore.
Identifier: GO:0015744
Parent terms: is a C4-dicarboxylate transport
Child terms with annotated genes: succinate transmembrane transport (4)
